Organism: Saccharomyces cerevisiae S288C
Source: Alliance of Genome Resources disease annotations
Evidence codes: IEA electronic annotation

Associated genes (1):
- VPS1 (dynamin-like GTPase VPS1): implicated via orthology, IEA based on MX1 (Hsa)

Disease: avian influenza
An influenza that results in infection located in respiratory tract of humans, domestic and wild birds, has material basis in Influenza A virus (Alphainfluenzavirus influenzae), which is transmitted by contact with infected poultry. At least five strains of avian influenza A viruses (H5N1, H7N3, H7N2, H7N7 and H9N2) are known to cause human infections. The infection has symptom fever, has symptom cough, has symptom sore throat, has symptom muscle aches, has symptom nausea, has symptom diarrhea, has symptom vomiting, has symptom neurologic changes, has symptom pneumonia, and has symptom acute respiratory distress.
Identifier: DOID:4492
Synonyms: Avian Flu; avian influenzas; bird flu; Fowl Plague; influenza in bird; influenza in birds
Parent terms: is a influenza; is a Bird Diseases
